# Respiratory system_CT1_B cell

Organism: Homo sapiens
Source: Harmonizome dataset HuBMAP ASCT+B Annotations
Set type: cell type
Association: gene-cell type associations from curated genetic association studies
Measurement: association by various assays and literature curation

Genes (9):
BANK1, CD19, CD22, CD53, CD79A, CORO1A, KRT20, MS4A1, PTPRC

Link: http://purl.obolibrary.org/obo/CL_0000236
